Structure: lamina monopolar neuron L2
Species: Drosophila melanogaster
Database: Alliance of Genome Resources curated wild-type expression
Description: A lamina monopolar neuron with short collaterals that project radially from the main projection in the lamina and that arborizes in medulla layer M2. In the lamina it receives strong input from photoreceptors R1-R6 (Rivera-Alba et al., 2011). It has both pre- and postsynaptic connections in medulla layer M2, with strong synaptic input coming from centrifugal neurons C2 and C3 (Takemura et al., 2013). It has a large number of presynaptic connections to lamina monopolar neuron L5, columnar neuron T1, and transmedullary neurons Tm1, Tm2 and Tm4 (Takemura et al., 2013). It is a cholinergic neuron (Takemura et al., 2011) and is electrically synapsed to lamina monopolar neuron L1 (Joesch et al., 2010). There is usually one of these cells per optic column (Nern et al., 2025).
Identifier: FBbt:00003720
Synonyms: L2; monopolar laminar cell L2
Parent terms: is a lamina monopolar neuron; is a adult cholinergic neuron

Genes expressed here (9):
- ChAT (Choline acetyltransferase): (adult stage, RT-PCR) PMID:22137471; (adult stage, in situ reporter) PMID:18957224
- nAChRbeta1 (nicotinic Acetylcholine Receptor beta1): (adult stage, RT-PCR) PMID:22137471
- gcm (glial cells missing): (third instar larval stage, in situ reporter) PMID:16242405; (third instar larval stage, in situ reporter) PMID:15673571
- nAChRalpha3 (nicotinic Acetylcholine Receptor alpha3): (adult stage, RT-PCR) PMID:22137471
- Ih (I[[h]] channel): (adult stage, immunohistochemistry) PMID:25831426
- ort (ora transientless): (adult stage, in situ reporter) PMID:18957224; (adult stage, in situ reporter) PMID:18632929; 2 more
- VAChT (Vesicular acetylcholine transporter): (adult stage, immunohistochemistry) PMID:18464935
- nAChRalpha7 (nicotinic Acetylcholine Receptor alpha7): (adult stage, RT-PCR) PMID:22137471
- VGlut (Vesicular glutamate transporter): (adult stage, in situ reporter) PMID:21573163
